Organism: Homo sapiens
Source: miEAA, miRTarBase mature

microRNAs (25):
hsa-miR-6795-3p, hsa-miR-5008-5p, hsa-miR-6791-5p, hsa-miR-7160-5p, hsa-miR-212-5p, hsa-miR-935, hsa-miR-6826-3p, hsa-miR-1237-3p, hsa-miR-1248, hsa-miR-4292, hsa-miR-6868-3p, hsa-miR-6887-3p, hsa-miR-1234-3p, hsa-miR-939-5p, hsa-miR-660-3p, hsa-miR-6778-3p, hsa-miR-6089, hsa-miR-7113-3p, hsa-miR-4308, hsa-miR-5193, hsa-miR-4667-3p, hsa-miR-1470, hsa-miR-7107-5p, hsa-miR-4469, hsa-miR-4649-3p

microRNA set: SHB
